Organism: Gallus gallus
Source: miRDB v6.0
Method: targets predicted by MirTarget, scored from 50 to 100; a score above 80 is most likely real

Predicted targets, score 80 to 90 (125):
ABCC9, ADAP2, ADK, ADSS1, AKAIN1, ALDH1A3, AMMECR1L, AP1G1, AP3S1, APTX, ARHGEF45, ATG4A, AVL9, BCR, BICD1, BOLL, C3AR1, CDK6, CENPL, CEP43, CES6C, CLEC16A, CLIC6, CMIP, CPT1A,
CST3, DERL1, DIEXF, E2F4, E2F5, EHF, EIF2S2, EMC7, ENC1, ETFDH, EVI5, FAM171A1, FAM210A, FBXO11, FREM2, GLIPR2, GLIS3, GORASP1, GORASP2, GTF3C3, HAPLN1, HBS1L, HID1, HOOK3, HS2ST1,
ITGB8, K123, KALRN, KAT6A, KCND2, KCNQ2, KCTD7, KLHL3, KRAS, KRR1, LOC418667, LOC423499, MBNL3, MFSD11, MKRN4P, MTHFR, N4BP2L1, NNT, NPVF, NR5A2, NUDT7, ONECUT2, OPA1, OSMR, PLEKHH2,
PPP4R2, PREX2, PRR16, PSD3, RAB3C, RAB3IP, RALB, RAP2A, RASSF5, RBMS3, RELN, RNF141, RNF44, RUFY2, RXFP1, SCG3, SERTAD4, SGO2, SHISA5, SKIL, SLC27A4, SLC35F5, SNRK, SOX5, SPTLC1,
SYT4, TDP1, TFB2M, TFCP2L1, THAP1, TLL1, TMEM106B, TMEM128, TMEM161B, TMEM263, TMEM74, TVP23B, TXNDC5, UBE2V2, USP38, VAPA, VRK2, WIF1, XKR6, ZBTB43, ZBTB44, ZDHHC15, ZFAND5, ZFPM2, ZXDC

Predicted targets, score 90 to 100 (48):
- ADAT1 (adenosine deaminase, tRNA specific 1)
- ANAPC10 (anaphase promoting complex subunit 10)
- ARHGEF7 (Rho guanine nucleotide exchange factor 7)
- B3GNT2 (UDP-GlcNAc:betaGal beta-1,3-N-acetylglucosaminyltransferase 2)
- B9D1 (B9 domain containing 1)
- BEND4 (BEN domain containing 4)
- BRF1 (BRF1, RNA polymerase III transcription initiation factor 90 kDa subunit)
- C5orf24 (C5orf24 homolog)
- CCDC88A (coiled-coil domain containing 88A)
- CDIN1 (CDAN1 interacting nuclease 1)
- CRIPT (CXXC repeat containing interactor of PDZ3 domain)
- DACT2 (dishevelled binding antagonist of beta catenin 2)
- DAPP1 (dual adaptor of phosphotyrosine and 3-phosphoinositides)
- DIAPH3 (diaphanous related formin 3)
- EIF4E (eukaryotic translation initiation factor 4E)
- FADS1 (fatty acid desaturase 1)
- GALK2 (galactokinase 2)
- GGNBP2 (gametogenetin binding protein 2)
- GSTT1 (glutathione S-transferase theta 1)
- HLCS (holocarboxylase synthetase)
- HS3ST1 (heparan sulfate-glucosamine 3-sulfotransferase 1)
- IFT56 (intraflagellar transport 56)
- KCNA6 (potassium voltage-gated channel subfamily A member 6)
- KCNJ8 (Potassium inwardly rectifying channel subfamily J member 8)
- KCNK7 (potassium two pore domain channel subfamily K member 7)
- KCTD20 (potassium channel tetramerization domain containing 20)
- KYNU (kynureninase)
- LACC1 (LACC1 laccase domain containing 1)
- LOC771560 (cytosolic phospholipase A2 epsilon-like)
- MAGI3 (membrane associated guanylate kinase, WW and PDZ domain containing 3)
- MANEA (mannosidase endo-alpha)
- MPHOSPH8 (M-phase phosphoprotein 8)
- MRGPRH (MAS-related GPR, member H)
- NSUN2 (NOP2/Sun RNA methyltransferase family member 2)
- NUDCD1 (NudC domain containing 1)
- NUP107 (nucleoporin 107)
- PAQR3 (progestin and adipoQ receptor family member 3)
- POT1 (protection of telomeres 1)
- PSMG1 (proteasome assembly chaperone 1)
- RASA1 (RAS p21 protein activator 1)
- RRAS (related RAS viral (r-ras) oncogene homolog)
- SH3PXD2A (SH3 and PX domains 2A)
- SLC24A4 (solute carrier family 24 member 4)
- STK4 (serine/threonine kinase 4)
- STON1 (stonin 1)
- TM9SF2 (transmembrane 9 superfamily member 2)
- TMEM43 (transmembrane protein 43)
- YPEL5 (yippee like 5)

Transcript models since retired from RefSeq, score 80 or more (80):
XM_003641757, XM_004935357, XM_004935549, XM_004936599, XM_004938794, XM_004940521, XM_004942982, XM_004943009, XM_004943012, XM_004946278, XM_004947099, XM_004947100, XM_004947102, XM_015276278, XM_015277554, XM_015277555, XM_015278009, XM_015278010, XM_015278011, XM_015278054, XM_015278055, XM_015278056, XM_015278058, XM_015278245, XM_015278246,
XM_015278247, XM_015278248, XM_015278249, XM_015278253, XM_015278254, XM_015278255, XM_015278951, XM_015279946, XM_015280494, XM_015280597, XM_015280903, XM_015281499, XM_015281992, XM_015281993, XM_015282903, XM_015283863, XM_015285152, XM_015285153, XM_015285154, XM_015285443, XM_015286389, XM_015286795, XM_015287054, XM_015289410, XM_015289879,
XM_015289938, XM_015290204, XM_015290218, XM_015290225, XM_015290375, XM_015291367, XM_015291396, XM_015291398, XM_015292455, XM_015292610, XM_015292936, XM_015293957, XM_015293960, XM_015295291, XM_015295295, XM_015295296, XM_015295597, XM_015295598, XM_015295599, XM_015295600, XM_015296363, XM_015296456, XM_015296635, XM_015296636, XM_015296637,
XM_015296639, XM_015298925, XM_015298927, XM_015298931, XM_425084

microRNA: gga-miR-1804
